ZNF536 (zinc finger protein 536)
Homo sapiens, ChEA3 tissue library, ovary

Content: genes co-expressed with the factor in samples of this tissue

Co-expressed genes (300):
INSL6 RPL7L1P12 LLPAC-136A2.1 IGHVII-53-1 RPL19P1 RBM22P7 MTND1P3 PLA2G12AP2 ELOCP3 RP11-22C8.1 MTATP6P17 RP11-97F8.1 AC024082.3 RP11-747H12.3 RP11-521C20.1 RP11-266I3.8 MTCYBP24 RPL34P27 RP11-1100L3.4 GHC-1077H7.2 ATP5MGP2 SLC2A7 OSBPL9P4 CTD-2501B8.5 RP11-443I9.1
RBM22P6 DRAXINP1 RPL7P25 AC006987.6 OR2AG2 SRSF10P1 OR52A1 RP11-478C6.1 ADH7 RP1-315G1.1 OR2S2 CRYBA4 UBE2V1P9 MYF5 PSG10P RP11-115P21.1 IL27 SLN MTND2P5 GAD1 RPS3AP14 CTD-2290C23.1 RP11-379B18.1 AICDA OR8B9P
CAMKV USP12PY RPL7L1P11 RP11-701P16.3 CCT7P1 RP11-768G7.1 LILRA1 SMARCE1P3 MTND4P21 AC003045.1 RP11-388G3.1 RP11-164H5.1 RP11-159H20.3 C20orf173 RPS7P11 CTC-458A3.1 SULT1C5P RP11-819M15.1 RP11-14I17.1 RBMS2P1 AC007279.2 STOML1 UBE2F-SCLY ATCAY CIR1P1
DMRTC1 FAM181B KRT18P27 NT5DC4 RP1-309K20.6 EFCAB10 TBC1D28 SIRAL2 ADAM29 TYR OR1J2 MKRN9P CDH10 PJVK SPACA7 NF1P4 FUT1 CADM1 RP11-472B18.1 IP6K2 SULT1E1 AGGF1P8 RP11-362F19.2 VDAC1P8 NPHS1
RP11-1021N1.1 PQBP1 OSTCP2 OLA1P2 DPY19L2P4 MYL7 PSMD10P2 SERPINA2 RPL21P135 SEPTIN10P1 SLC7A15P ST8SIA5 DDX6P2 RPSAP33 RP11-632K21.3 MTND5P1 ZNF215 FKBP4P6 OR2B6 ARSF SLC32A1 OR2G3 MAP1LC3B2 HSFY2 RPS3AP12
CCNB3 SMAD1 CCR6 TEKT3 C12orf42 RP1-131F15.2 CTD-3092A11.3 PNLIP LHX3 CHST8 LINC02898 HMGB1P8 DMRTC1B CDK5R2 TMEM163 SIX2 TRPV6 RP11-182N22.7 CTC-559E9.6 NLRP2B MAGEB18 HSD3BP4 AF186192.5 ENPP7P2 RP11-403D15.1
CLEC1A AC006026.1 CTC-559E9.12 FAM91A3P RBBP8P1 RP11-471G13.5 DMP1 LSG1 RP1-40G4P.1 PSMD8P1 MYO3B TUBB8P9 RP4-801G22.3 TRIM73 RPL7AP60 KHDC1L CCDC102B ZNF781 GUSBP8 ZCWPW2 FOXP2 SLC7A10 STK31 AURKC RPL34P1
MSC GML DIRAS2 RP11-449L13.2 MYO5BP2 RADIL PLK4 FTHL17 PRAMEF34P RP11-551L14.8 SPMIP5 AC063976.7 CTB-23I7.3 OPALIN GNRHR GPR4 ZC3H12B SPEF1 AC002310.17 PRAMEF14 ENKUR RXRG CCNHP1 RBMX2P5 SRSF12
CTD-2318O12.1 PES1P2 RP11-128A6.3 KRT8P39 MKRN4P LENG9 RP11-694I15.7 DYDC1 RP11-575G13.2 PRSS42P BTN2A3P HMGA1P2 VDAC2P4 WDR87 ABCC13 ZNF233 RP11-820K3.3 U51561.1 DRC11L KIN RSPH10B2 YJEFN3 CTD-2554C21.2 IDNK RASGRP3
C1GALT1P2 VANGL1 SMC1B RBMX2 RALYL SPTB ZNF20 HNRNPA1P6 AC008132.13 RP13-88F20.1 RP11-424C20.2 CTD-2528L19.4 SBF1P1 LGSN EFCAB12 TRBV29-1 CSH2 MPHOSPH9 GOLGA7B CEP126 UNC119B EFCAB8 SVOP GMFG ETFBKMT
AC068135.1 CTD-2049O17.1 LRRIQ4 ARIH2P1 OLFM5P C1orf226 RP11-561N12.5 KDM5D HSP90AB2P GCNT4 RP11-690C23.5 USP17L19 NPFFR1 KRTAP9-6 CLNS1AP1 SERBP1P5 LYPD4 RP11-87C12.2 RGS6 SLC22A9 USP26 AC073310.4 OR51V1 TMC2 NBR2
ZNF404 KLF14 KCNK12 CYP4F8 EFTUD2 DNAJC16 CTD-2311M21.2 MS4A14 AC110299.5 HOXA6 MTF1 YBX1P1 ARRDC5 CDH20 MYO5BP1 PLCXD3 S100PBP FAM133DP ST3GAL2 AC009120.8 NCAPH GXYLT1P4 NAP1L6P RP11-136I13.1 OR7E4P
